Organism: Schizosaccharomyces pombe
Source: PomBase single-locus phenotype annotations

Genes whose perturbation gives this phenotype (4):
- elg1 (DNA replication factor C complex subunit Elg1): elg1delta (deletion, reporter gene assay) PMID:31149897
- pcf2 (CAF assembly factor complex subunit B Pcf2): pcf2delta (deletion, reporter gene assay) PMID:30667359
- pcf3 (CAF assembly factor complex subunit B Pcf3): pcf3delta (deletion, reporter gene assay) PMID:30667359
- pfh1 (DNA repair and recombination protein): pfh1-m21 (amino_acid_mutation, Knockdown, reporter gene assay) PMID:30667359; pfh1-mt* (fusion_or_chimera, Knockdown, reporter gene assay) PMID:30667359

Phenotype: decreased DNA recombination downstream of mitotic DNA replication fork barriers
A cellular process phenotype in which the frequency of DNA recombination downstream of replication fork barriers is decreased.
Identifier: FYPO:0007005
Synonyms: decreased DNA recombination downstream of mitotic DNA replication fork barriers during vegetative growth; decreased recombination downstream of mitotic DNA replication fork barriers; decreased template switching recombination downstream of mitotic DNA replication fork barriers; reduced DNA recombination downstream of mitotic DNA replication fork barriers
Parent terms: is a abnormal DNA recombination during vegetative growth
